# 'de novo' post-translational protein folding

Organism: Macaca mulatta
Source: Gene Ontology annotations
Aspect: biological process
Evidence codes: IEA electronic annotation

The process of assisting in the correct noncovalent folding of newly formed polypeptides or folding intermediates of polypeptides that have exited the ribosome and/or have been stabilized and transferred by other chaperone proteins. This process could involve several cycles of ATP hydrolysis.

Genes annotated directly (1):
- SELENOF (selenoprotein F): involved in, IEA

Identifier: GO:0051084
Synonyms: 'de novo' posttranslational protein folding
Parent terms: is a 'de novo' protein folding
